maintenance of transcriptional fidelity during transcription elongation by RNA polymerase II
Gallus gallus, Gene Ontology annotations

Suppression of the occurrence of transcriptional errors, such as substitutions and/or insertions of nucleotides that do not correctly match the template base, during the process of transcription elongation from an RNA polymerase II promoter.

Identifier: GO:0001193
Synonyms: maintenance of transcriptional fidelity during DNA-dependent transcription elongation from RNA polymerase II promoter; maintenance of transcriptional fidelity during DNA-templated transcription elongation from RNA polymerase II promoter
Parent terms: is a maintenance of transcriptional fidelity during transcription elongation; part of transcription elongation by RNA polymerase II
Aspect: biological process
Evidence codes: IBA biological aspect of ancestor

Genes annotated directly (1):
- POLR2I (RNA polymerase II subunit I): involved in, IBA
